decreased cellular 2,3-bisphosphoglyceric acid level
Schizosaccharomyces pombe, PomBase single-locus phenotype annotations

A cell phenotype observed in the vegetative growth phase of the life cycle in which the amount of 2,3-bisphosphoglyceric acid measured in the cell is lower than normal.

Identifier: FYPO:0007366
Synonyms: decreased cellular 2,3-bisphosphoglyceric acid level during vegetative growth; decreased cellular 2-/3-bisphosphoglyceric acid level; decreased level of 2,3-bisphosphoglyceric acid in cell; reduced cellular 2,3-bisphosphoglyceric acid level
Parent terms: is a decreased level of substance in cell during vegetative growth

Genes whose perturbation gives this phenotype (1):
- pyk1 (pyruvate kinase): pyk1-T343A (amino_acid_mutation, Not assayed or wild type, Substance quantification) PMID:32319721
